# cleft palate-lateral synechia syndrome

Organism: Mus musculus
Source: Rat Genome Database disease ontology annotations
Evidence codes: IAGP association of genotype and phenotype

A physical disorder that is characterized by fusion of maxilla and mandible.

Genes annotated directly (1):
- Bmp4 (bone morphogenetic protein 4): IAGP from MouseDO

Identifier: DOID:0080313
Synonyms: CPLS Syndrome; syngnathia
Parent terms: is a physical disorder; is a syndrome; is a Jaw Abnormalities; is a Mouth Abnormalities
